Organism: Drosophila melanogaster
Source: Alliance of Genome Resources disease annotations
Evidence codes: IEA electronic annotation

Associated genes (1):
- egr (eiger): implicated via orthology, IEA based on EDA (Hsa), Eda (Mmu)

Disease: ectodermal dysplasia 1
A hypohidrotic ectodermal dysplasia that has material basis in X-linked recessive mutation in EDA on chromosome Xq13.1.
Identifier: DOID:0111664
Synonyms: anhidrotic ectodermal dysplasia 1; anhydrotic ectodermal dysplasia 1; Christ Siemens Touraine syndrome; CST syndrome; CST syndromes; ECTD1
Parent terms: is a X-linked recessive disease; is a hypohidrotic ectodermal dysplasia
